dGDP catabolic process
Rattus norvegicus, Gene Ontology annotations

The chemical reactions and pathways resulting in the breakdown of dGDP, deoxyguanosine diphosphate, (2'-deoxyguanosine 5'-diphosphate).

Identifier: GO:0046067
Synonyms: dGDP breakdown; dGDP catabolism; dGDP degradation
Parent terms: is a purine deoxyribonucleotide catabolic process; is a purine deoxyribonucleoside diphosphate catabolic process; is a deoxyribonucleoside diphosphate catabolic process; is a dGDP metabolic process
Aspect: biological process
Evidence codes: IEA electronic annotation; ISO sequence orthology; ISS sequence or structural similarity

Genes annotated directly (1):
- Nudt18 (nudix hydrolase 18): involved in, ISS; IEA; ISO
